Organism: Mus musculus
Source: miEAA, GO Annotations indirect mature

microRNAs (18):
- mmu-miR-1943-5p
- mmu-miR-369-3p
- mmu-miR-1195
- mmu-miR-5135
- mmu-miR-3473a
- mmu-miR-136-5p
- mmu-miR-3062-5p
- mmu-miR-19b-3p
- mmu-miR-15a-5p
- mmu-miR-216a-5p
- mmu-miR-340-5p
- mmu-miR-374b-5p
- mmu-miR-3089-5p
- mmu-miR-185-5p
- mmu-miR-17-5p
- mmu-miR-882
- mmu-miR-1843a-5p
- mmu-miR-124-3p

microRNA set: clathrin-coated vesicle cargo loading, AP-3-mediated (GO:0035654)
